Set: GOBP_REGULATION_OF_POSTSYNAPTIC_DENSITY_ASSEMBLY
Species: Homo sapiens
Database: MSigDB 2026.2.Hs, GO biological process
Description: regulation of postsynaptic density assembly
Exact source: GO:0099151

Members (16):
ABI3, CASKIN1, CBLN1, CRIPT, GRID2, IL1RAP, IQSEC2, LATS1, LRFN1, LRFN4, LRRC4B, LRRTM2, PRICKLE1, PRICKLE2, PTK2B, PTPRS
